Organism: Homo sapiens
Source: Biocyc, Enrichment Map gene sets

Genes (9):
- ACSL1 (acyl-CoA synthetase long chain family member 1)
- ACSM3 (acyl-CoA synthetase medium chain family member 3)
- ACSM4 (acyl-CoA synthetase medium chain family member 4)
- ACSM5 (acyl-CoA synthetase medium chain family member 5)
- ACSM6 (acyl-CoA synthetase medium chain family member 6)
- ELOVL5 (ELOVL fatty acid elongase 5)
- ELOVL7 (ELOVL fatty acid elongase 7)
- FADS1 (fatty acid desaturase 1)
- FADS2 (fatty acid desaturase 2)

Pathway: icosapentaenoate biosynthesis III (8-desaturase, mammals)
Identifier: PWY-7724
